Organism: Mus musculus
Source: miEAA, miRWalk Organs mature

microRNAs (1):
mmu-miR-124-3p

microRNA set: Cytoplasm
